Organism: Caenorhabditis elegans
Source: WormEnrichr library GO Molecular Function GeneRIF Predicted zscore
Set type: genes predicted for the term from their co-expression with genes already linked to it

Genes (200):
thn-1, sbp-1, thn-2, F56A11.5, C14A6.10, Y66D12A.6, C25G4.2, hsp-16.21, scl-2, D1086.9, ule-1, clec-85, C32F10.4, clx-1, Y54G2A.49, scl-5, F14D2.5, W02D9.7, slc-25A51, Y41G9A.10, R11H6.4, zip-10, gst-15, gcy-19, F26A3.1,
C37A5.3, spp-14, T22B7.7, Y38F2AL.6, dct-8, dod-3, Y39B6A.5, Y110A2AL.9, T27F6.7, cyp-34A9, dhs-26, pvf-1, bath-44, Y54G2A.18, nmad-1, mxl-2, scrm-1, rpl-38, ttr-5, F29A7.6, lmd-4, nhr-76, nlp-28, Y39A1A.24, M60.4,
cnc-2, F15E6.3, sid-2, B0513.4, ilys-3, fipr-24, nssp-4, romo-1, rps-25, F43G6.10, ttr-25, T20F7.5, F26G1.2, F35H10.5, spp-1, T12D8.10, F56D6.8, Y57G7A.1, hil-1, T12D8.5, Y6E2A.4, F08D12.3, ZK930.2, pho-5, F54F7.2,
acs-21, C54C8.12, gst-24, cnc-7, acl-12, F56D6.9, Y105C5A.8, nlp-40, cup-2, skr-4, clec-147, Y4C6B.3, djr-1.2, cnc-6, nspg-8, agt-1, nhr-274, cyp-32A1, C33H5.13, C18D11.6, M199.9, C37A5.6, mage-1, ZK813.1, Y49F6C.8,
F13H10.6, F11E6.11, tba-7, R12E2.13, Y110A2AL.3, Y75D11A.3, H06I04.6, spex-3, mtq-2, ZK355.2, Y69H2.3, moa-2, Y52B11A.8, M151.7, K11H12.1, nape-1, H25P19.1, F15E6.4, K06B9.6, dhs-11, fipr-22, sra-14, W02D9.6, C34F11.8, Y95B8A.6,
ippk-1, Y39A3CL.4, nlp-39, spi-2, C37A5.5, ftn-1, arx-5, nas-9, fbxa-189, Y71H2AM.12, Y66D12A.24, F47B8.2, dhps-1, dct-7, ulp-3, tag-209, srlf-30, C08E8.10, F13D12.3, hizr-1, swt-1, cnc-4, M02B7.2, srlf-12, drd-50,
nlp-27, Y37D8A.19, fat-5, abhd-5.2, clec-146, Y38C1AA.6, aakg-4, Y54G2A.7, F37C4.5, ilys-2, abf-2, M01H9.3, Y110A2AL.2, R02D3.8, fbxa-87, txt-17, brp-1, nlp-2, Y59C2A.1, F55B11.4, msa-1, allo-1, vps-2, mfsd-8.1, Y49F6B.9,
tag-281, W08A12.2, ins-29, rps-29, ttr-23, B0454.5, alkb-7, W03C9.5, nadk-1, Y10G11A.1, Y22D7AL.15, Y65B4BL.3, C13A10.1, F09E10.1, egc-1, F35D11.3, ZC416.2, arrd-11, Y25C1A.14, F18G5.6, T26H5.4, F15B9.10, C35B1.4, H12I13.6, mtl-1

Set: transition metal ion binding (GO:0046914)
